# Wernicke-Korsakoff syndrome

Organism: Rattus norvegicus
Source: Rat Genome Database disease ontology annotations
Evidence codes: ISO sequence orthology

A nutritional deficiency disease that is characterized by ophthalmoplegia, ataxia, change in mental status and acute onset of severe memory impairment without any dysfunction in intellectual abilities, and has material basis in thiamine deficiency.

Genes annotated directly (2):
- Pomc (proopiomelanocortin): ISO PMID:1650797
- Avp (arginine vasopressin): ISO PMID:2425205; ISO PMID:7662042

Identifier: DOID:10915
Synonyms: alcohol-induced encephalopathy; Korsakoff's amnesic syndrome; Korsakoff's psychosis; Korsakoff's syndrome; Korsakoff Psychosis; Korsakoff syndrome
Parent terms: is a thiamine deficiency disease; is a Memory Disorders; is a Alcohol Amnestic Disorder
